Organism: Mus musculus
Source: Gene Ontology annotations
Aspect: biological process
Evidence codes: IEA electronic annotation; ISO sequence orthology; ISS sequence or structural similarity

Genes annotated directly (1):
- Tigar (Trp53 induced glycolysis regulatory phosphatase): involved in, ISS; IEA; ISO

GO term: regulation of response to DNA damage checkpoint signaling
Any process that modulates the frequency, rate or extent of response to DNA damage checkpoint signaling.
Identifier: GO:1902153
Synonyms: regulation of DNA damage checkpoint effector process; regulation of response to signal involved in DNA damage checkpoint
Parent terms: is a regulation of response to DNA integrity checkpoint signaling
Regulates: regulates response to DNA damage checkpoint signaling
